# ATP-activated inward rectifier potassium channel activity

Organism: Homo sapiens
Source: Harmonizome dataset GO Molecular Function Annotations 2023
Set type: molecular function
Association: gene-molecular function associations from curated gene annotations
Measurement: association by literature curation

Catalysis of the transmembrane transfer of a potassium ion by an inwardly-rectifying voltage-gated channel, where the inward rectification is due to a voltage-dependent block of the channel pore by ATP. An inwardly rectifying current-voltage relation is one where at any given driving force the inward flow of K+ ions exceeds the outward flow for the opposite driving force. (Gene Ontology, GO_0015272)

Genes (6):
- ABCC8 (ATP binding cassette subfamily C member 8)
- ABCC9 (ATP binding cassette subfamily C member 9)
- KCNJ1 (potassium inwardly rectifying channel subfamily J member 1)
- KCNJ10 (potassium inwardly rectifying channel subfamily J member 10)
- KCNJ11 (potassium inwardly rectifying channel subfamily J member 11)
- KCNJ8 (potassium inwardly rectifying channel subfamily J member 8)

Link: http://amigo.geneontology.org/amigo/term/GO:0015272
